Organism: Homo sapiens
Source: miEAA, TransmiR Transcription factors precursor

microRNAs (4):
hsa-mir-12136, hsa-mir-4485, hsa-mir-6728, hsa-mir-6823

microRNA set: USP7
